# hair cell differentiation (GO:0035315)

Organism: Mus musculus
Source: miEAA, GO Annotations indirect mature

microRNAs (18):
- mmu-miR-124-3p
- mmu-miR-139-5p
- mmu-miR-146a-5p
- mmu-miR-1949
- mmu-miR-1a-3p
- mmu-miR-223-3p
- mmu-miR-23b-3p
- mmu-miR-298-5p
- mmu-miR-3067-5p
- mmu-miR-3098-5p
- mmu-miR-31-5p
- mmu-miR-344d-3p
- mmu-miR-344e-3p
- mmu-miR-410-3p
- mmu-miR-5107-5p
- mmu-miR-541-5p
- mmu-miR-7b-5p
- mmu-miR-9-5p
